Phenotype: Functional abnormality of the gastrointestinal tract
Species: Homo sapiens
Database: Human Phenotype Ontology gene annotations
Description: Abnormal functionality of the gastrointestinal tract.
Identifier: HP:0012719
Synonyms: Functional abnormality of the GI tract; GI dysfunction
Parent terms: is a Abnormality of the gastrointestinal tract; is a Abnormality of digestive system physiology
Child terms with annotated genes: Gastrointestinal hemorrhage (170); Gastrointestinal inflammation (189); Gastrointestinal obstruction (94); Gastrointestinal infarctions (13); Abnormal esophagus physiology (994); Abnormal gastrointestinal motility (124); Odynophagia (2); Unusual gastrointestinal infection (74); Achlorhydria (1)
Further genes annotated only to more specific terms: 1331

Genes with this phenotype in their diseases (29):
- ABCD1 (ATP binding cassette subfamily D member 1): Hirschsprung disease (ORPHA:388, very frequent)
- ANAPC1 (anaphase promoting complex subunit 1): Rothmund-Thomson syndrome type 1 (ORPHA:221008, occasional)
- ATP7A (ATPase copper transporting alpha): Hirschsprung disease (ORPHA:388, very frequent)
- BRAF (B-Raf proto-oncogene, serine/threonine kinase): Cardiofaciocutaneous syndrome (ORPHA:1340, occasional)
- CCND1 (cyclin D1): Multiple myeloma (ORPHA:29073, occasional)
- CDKL5 (cyclin dependent kinase like 5): Atypical Rett syndrome (ORPHA:3095, frequent)
- ECE1 (endothelin converting enzyme 1): Hirschsprung disease (ORPHA:388, very frequent)
- EDN3 (endothelin 3): Hirschsprung disease (ORPHA:388, very frequent)
- EDNRB (endothelin receptor type B): Hirschsprung disease (ORPHA:388, very frequent)
- ERBB2 (erb-b2 receptor tyrosine kinase 2): Hirschsprung disease (ORPHA:388, very frequent)
- ERBB3 (erb-b2 receptor tyrosine kinase 3): Hirschsprung disease (ORPHA:388, very frequent)
- GABBR2 (gamma-aminobutyric acid type B receptor subunit 2): Atypical Rett syndrome (ORPHA:3095, frequent)
- GDNF (glial cell derived neurotrophic factor): Hirschsprung disease (ORPHA:388, very frequent)
- KRAS (KRas proto-oncogene, GTPase): Cardiofaciocutaneous syndrome (ORPHA:1340, occasional)
- LRRC7 (leucine rich repeat containing 7): autosomal dominant intellectual developmental disorder 77 (OMIM:621415, 1/1)
- MAP2K1 (mitogen-activated protein kinase kinase 1): Cardiofaciocutaneous syndrome (ORPHA:1340, occasional)
- MAP2K2 (mitogen-activated protein kinase kinase 2): Cardiofaciocutaneous syndrome (ORPHA:1340, occasional)
- MECP2 (methyl-CpG binding protein 2): Atypical Rett syndrome (ORPHA:3095, frequent)
- NRTN (neurturin): Hirschsprung disease (ORPHA:388, very frequent)
- NTNG1 (netrin G1): Atypical Rett syndrome (ORPHA:3095, frequent)
- RECQL4 (RecQ like helicase 4): Rothmund-Thomson syndrome type 2 (ORPHA:221016, occasional)
- RET (ret proto-oncogene): Hirschsprung disease (ORPHA:388, very frequent)
- SEMA3C (semaphorin 3C): Hirschsprung disease (ORPHA:388, very frequent)
- SEMA3D (semaphorin 3D): Hirschsprung disease (ORPHA:388, very frequent)
- SMC1A (structural maintenance of chromosomes 1A): Atypical Rett syndrome (ORPHA:3095, frequent)
- SMO (smoothened, frizzled class receptor): Hirschsprung disease (ORPHA:388, very frequent)
- SREBF1 (sterol regulatory element binding transcription factor 1): Hirschsprung disease (ORPHA:388, very frequent)
- TREM2 (triggering receptor expressed on myeloid cells 2): Nasu-Hakola disease (ORPHA:2770, occasional)
- TYROBP (transmembrane immune signaling adaptor TYROBP): Nasu-Hakola disease (ORPHA:2770, occasional)
